# purine nucleoside binding

Organism: Bos taurus
Source: Gene Ontology annotations
Aspect: molecular function
Evidence codes: IEA electronic annotation; ISS sequence or structural similarity

Binding to a purine nucleoside, a compound consisting of a purine base linked either to ribose or deoxyribose.

Genes annotated directly (1):
- OARD1 (O-acyl-ADP-ribose deacylase 1): enables, ISS; IEA

Identifier: GO:0001883
Parent terms: is a nucleoside binding
